Organism: Homo sapiens
Source: Alliance of Genome Resources disease annotations
Evidence codes: IAGP association of genotype and phenotype; IEA electronic annotation

Associated genes (10):
- BMP4 (bone morphogenetic protein 4): implicated via orthology, IEA based on Bmp4 (Mmu)
- CCN1 (cellular communication network factor 1): implicated via orthology, IEA based on Ccn1 (Mmu)
- CRELD1 (CRELD disulfide isomerase 1): implicated, IAGP
- DNAH11 (dynein axonemal heavy chain 11): implicated via orthology, IEA based on Dnah11 (Mmu)
- GATA4 (GATA binding protein 4): implicated, IAGP
- GATA6 (GATA binding protein 6): implicated, IAGP
- GLYR1 (glyoxylate reductase 1 homolog): implicated via orthology, IEA based on Glyr1 (Mmu)
- IFT172 (intraflagellar transport 172): implicated via orthology, IEA based on Ift172 (Mmu)
- MKS1 (MKS transition zone complex subunit 1): implicated via orthology, IEA based on Mks1 (Mmu)
- NR1D2 (nuclear receptor subfamily 1 group D member 2): implicated via orthology, IEA based on Nr1d2 (Mmu)

Disease: atrioventricular septal defect
A congenital heart septal defect characterized by an abnormal or inadequate fusion of the superior and inferior endocardial cushions with the mid portion of the atrial septum and the muscular portion of the ventricular septum, thus allowing extra blood to circulate the lungs.
Identifier: DOID:0050651
Synonyms: Atrioventricular Canal Defect; AVCD; AVC defect; AVSD; ECD; endocardial cushion defect
Parent terms: is a ventricular septal defect; is a atrial heart septal defect
